PFAS (Homo sapiens): relations recorded in curated interaction databases

PFAS interacts with AAR2 (BioGRID) [PMID 28515276]; ABHD14A (BioGRID) [PMID 22863883]; ACTB (BioGRID) [PMID 34079125]; ADSL (BioGRID) [PMID 26344197]; AIMP2 (BioGRID) [PMID 35546148]; AMBRA1 (BioGRID) [PMID 37689310]; APEX1 (BioGRID) [PMID 28986522]; ARMC5 (BioGRID) [PMID 35687106]; ATG16L1 (BioGRID) [PMID 37689310]; BAG1 (BioGRID) [PMID 34428256]; BAP1 (BioGRID) [PMID 35446349]; BCAR3 (IntAct) [PMID 17353931]; BIRC3 (BioGRID) [PMID 30948266]; BZW2 (BioGRID) [PMID 22863883]; CAPN1 (BioGRID) [PMID 22863883]; CCDC22 (BioGRID) [PMID 26344197]; CCNA1 (IntAct) [PMID 17353931]; CDC34 (BioGRID) [PMID 29564676]; CFTR (IntAct) [PMID 36012204]; CHERP (BioGRID) [PMID 22939629]; CIAO1 (BioGRID) [PMID 37689310]; CKB (BioGRID) [PMID 22863883]; CLEC16A (BioGRID) [PMID 36538041]; CNBP (BioGRID) [PMID 22863883]; COPS5 (BioGRID) [PMID 31950832].
PFAS interacts with CUL3 (BioGRID) [PMID 35563538]; DCAF11 (BioGRID) [PMID 37689310]; DCPS (BioGRID) [PMID 22863883]; DET1 (BioGRID) [PMID 37689310]; DFFA (BioGRID) [PMID 22863883]; DHFR2 (BioGRID) [PMID 34079125]; DNAJC7 (IntAct/BioGRID) [PMID 26496610, 33957083]; DUSP26 (BioGRID) [PMID 28675297]; DUX4 (IntAct/BioGRID) [PMID 26816005]; ECHS1 (BioGRID) [PMID 22863883]; EEF2 (BioGRID) [PMID 22863883]; EFTUD2 (BioGRID) [PMID 28515276]; EGLN3 (BioGRID) [PMID 26972000]; EIF4H (BioGRID) [PMID 26344197]; EIF5 (BioGRID) [PMID 22863883]; EMC2 (BioGRID) [PMID 27342126]; EPB41 (IntAct/BioGRID) [PMID 17353931]; ERP44 (BioGRID) [PMID 22863883]; FBXW11 (BioGRID) [PMID 25515538]; FERMT2 (BioGRID) [PMID 22863883]; FLAD1 (BioGRID) [PMID 26344197]; G6PD (BioGRID) [PMID 35831314]; GART (BioGRID) [PMID 26344197]; GINS3 (BioGRID) [PMID 22863883]; GNAS (BioGRID) [PMID 26344197].
PFAS interacts with GNB2 (BioGRID) [PMID 37689310]; GSK3A (BioGRID) [PMID 36779422]; GSK3B (BioGRID) [PMID 36779422]; GTF3C4 (BioGRID) [PMID 33961781]; HARS1 (BioGRID) [PMID 35831314]; HLA-B (IntAct/BioGRID) [PMID 17353931]; HSPA8 (BioGRID) [PMID 27684187, 32687490]; HSPA9 (BioGRID) [PMID 22863883]; IKBKE (IntAct) [PMID 17353931]; ISOC1 (BioGRID) [PMID 22863883]; KBTBD4 (BioGRID) [PMID 33417871]; KEAP1 (IntAct/BioGRID) [PMID 19615732]; KIF14 (BioGRID) [PMID 31586073]; LAMTOR1 (BioGRID) [PMID 34079125]; LDHB (BioGRID) [PMID 22863883]; LINC01554 (BioGRID) [PMID 30809309]; MAT2B (BioGRID) [PMID 22863883]; MCC (IntAct/BioGRID) [PMID 17353931]; MMGT1 (BioGRID) [PMID 27342126]; MOV10 (BioGRID) [PMID 22658674]; MSN (BioGRID) [PMID 22863883]; MTM1 (BioGRID) [PMID 28675297]; MYC (BioGRID) [PMID 29467282]; NAA40 (BioGRID) [PMID 33916271]; NIPSNAP2 (IntAct/BioGRID) [PMID 20562859].
PFAS interacts with NPEPPS (BioGRID) [PMID 22863883]; NSF (BioGRID) [PMID 35831314]; NTRK1 (BioGRID) [PMID 25921289]; NXF1 (BioGRID) [PMID 22658674]; OPTN (BioGRID) [PMID 31723608]; OTUB1 (IntAct/BioGRID) [PMID 26752685]; PABPC1 (BioGRID) [PMID 26344197]; PAICS (BioGRID) [PMID 26344197]; PAK2 (BioGRID) [PMID 22863883]; PC (BioGRID) [PMID 26344197, 35831314]; PDCD10 (BioGRID) [PMID 22863883]; PHB2 (IntAct) [PMID 17353931]; PIH1D1 (BioGRID) [PMID 28515276]; PINK1 (BioGRID) [PMID 31300519]; PLD6 (BioGRID) [PMID 35007762]; PLEKHA4 (BioGRID) [PMID 31091453]; PPAT (BioGRID) [PMID 26344197]; PPP6R3 (BioGRID) [PMID 22939629]; PRDX6 (BioGRID) [PMID 22939629]; PRKAG2 (IntAct/BioGRID) [PMID 20562859]; PRKN (BioGRID) [PMID 35256949, 35509820]; PRNP (IntAct/BioGRID) [PMID 29791485, 36543142]; RAB5A (BioGRID) [PMID 34079125]; RABIF (BioGRID) [PMID 26344197]; RAP1GDS1 (BioGRID) [PMID 22863883].
PFAS interacts with RAVER1 (BioGRID) [PMID 26344197]; RIPK4 (IntAct/BioGRID) [PMID 26972000]; RMC1 (IntAct/BioGRID) [PMID 33144569]; SEPHS1 (BioGRID) [PMID 22939629, 26344197]; SERPINC1 (BioGRID) [PMID 26344197]; SGK1 (IntAct) [PMID 17353931]; SGTA (BioGRID) [PMID 22939629]; SHMT2 (BioGRID) [PMID 22658674]; SIRT7 (BioGRID) [PMID 22586326]; SSH3 (IntAct/BioGRID) [PMID 27880917]; STAU1 (BioGRID) [PMID 30948266]; TFE3 (IntAct/BioGRID) [PMID 17353931]; TIPARP (BioGRID) [PMID 35439318]; TLE2 (BioGRID) [PMID 37689310]; TNFRSF10D (IntAct/BioGRID) [PMID 17353931]; TNRC6B (BioGRID) [PMID 24778252]; TOP3B (BioGRID) [PMID 35748872]; TP53 (BioGRID) [PMID 32807901]; TRAF6 (IntAct/BioGRID) [PMID 17353931]; TRIM25 (BioGRID) [PMID 29117863]; TRIM28 (BioGRID) [PMID 29955894]; TRIM33 (BioGRID) [PMID 36261009]; TRIM67 (BioGRID) [PMID 36215168]; TTC38 (BioGRID) [PMID 26344197]; TUBB (BioGRID) [PMID 34079125].
PFAS interacts with UBR1 (BioGRID) [PMID 22939629]; UIMC1 (IntAct/BioGRID) [PMID 19615732]; USP14 (BioGRID) [PMID 22939629]; USP28 (BioGRID) [PMID 22939629]; VAC14 (BioGRID) [PMID 26344197]; VCL (BioGRID) [PMID 22863883]; VCP (BioGRID) [PMID 35562734]; VHL (IntAct/BioGRID) [PMID 17353931]; VIRMA (BioGRID) [PMID 29507755]; WARS1 (BioGRID) [PMID 26344197]; WDTC1 (BioGRID) [PMID 37689310]; XIAP (BioGRID) [PMID 22939629]; YWHAZ (BioGRID) [PMID 22863883]; ZDHHC5 (IntAct) [PMID 31402609]; ZNF593 (BioGRID) [PMID 22939629]; ZRANB1 (BioGRID) [PMID 35944360].